# cortical microtubule organization

Organism: Drosophila melanogaster
Source: Gene Ontology annotations
Aspect: biological process
Evidence codes: IMP mutant phenotype

A process that is carried out at the cellular level which results in the assembly, arrangement of constituent parts, or disassembly of structures formed of microtubules and associated proteins in the cell cortex, i.e. just beneath the plasma membrane of a cell.

Genes annotated directly (3):
- Moe (Moesin): involved in, IMP PMID:23857773
- Patronin (patronin): involved in, IMP PMID:27404359
- shot (short stop): involved in, IMP PMID:27404359; IMP (part of dorsal closure) PMID:28062848

Identifier: GO:0043622
Synonyms: cortical microtubule cytoskeleton organization; cortical microtubule organisation
Parent terms: is a cortical cytoskeleton organization; is a cytoplasmic microtubule organization
